# extrinsic component of mitochondrial inner membrane

Organism: Macaca mulatta
Source: Gene Ontology annotations
Aspect: cellular component
Evidence codes: IEA electronic annotation

The component of mitochondrial inner membrane consisting of gene products and protein complexes that are loosely bound to one of its surfaces, but not integrated into the hydrophobic region.

Genes annotated directly (3):
- COQ2 (coenzyme Q2, polyprenyltransferase): is active in, IEA
- COQ6 (coenzyme Q6, monooxygenase): located in, IEA | is active in, IEA
- COQ8A (coenzyme Q8A): is active in, IEA

Genes annotated directly: located in, IEA (6):
- COQ3 (coenzyme Q3, methyltransferase)
- COQ4 (coenzyme Q4)
- COQ5 (coenzyme Q5, methyltransferase)
- COQ7 (coenzyme Q7, hydroxylase)
- GTPBP8 (GTP binding protein 8)
- MTG2 (mitochondrial ribosome associated GTPase 2)

Identifier: GO:0031314
Parent terms: is a extrinsic component of organelle membrane; part of mitochondrial inner membrane
